Organism: Homo sapiens
Source: DisGeNET, all sources
Class: Disease or Syndrome

Score below 0.1, mostly text-mined (7):
- CRP (C-reactive protein)
- IL6 (interleukin 6)
- IFNG (interferon gamma)
- CXCL8 (C-X-C motif chemokine ligand 8)
- TAFAZZIN (tafazzin, phospholipid-lysophospholipid transacylase)
- TLR2 (toll like receptor 2)
- NLRP3 (NLR family pyrin domain containing 3)

Disease: Acute focal bacterial nephritis
UMLS: C3266959
